Organism: Mus musculus
Source: miEAA, GO Annotations indirect mature

microRNAs (35):
mmu-let-7a-5p, mmu-let-7b-5p, mmu-let-7c-5p, mmu-let-7d-5p, mmu-let-7e-5p, mmu-let-7f-5p, mmu-let-7g-5p, mmu-let-7i-5p, mmu-miR-10a-5p, mmu-miR-10b-5p, mmu-miR-139-5p, mmu-miR-1961, mmu-miR-1970, mmu-miR-2136, mmu-miR-26a-5p, mmu-miR-290a-5p, mmu-miR-292a-5p, mmu-miR-298-5p, mmu-miR-3065-5p, mmu-miR-3082-5p, mmu-miR-329-3p, mmu-miR-339-5p, mmu-miR-362-3p, mmu-miR-363-5p, mmu-miR-466f-3p,
mmu-miR-466i-3p, mmu-miR-5135, mmu-miR-665-3p, mmu-miR-668-3p, mmu-miR-706, mmu-miR-709, mmu-miR-758-3p, mmu-miR-759, mmu-miR-876-5p, mmu-miR-98-5p

microRNA set: positive regulation of peptidase activity (GO:0010952)
